# MTCP1

Organism: Homo sapiens
Source: Harmonizome dataset Pathway Commons Protein-Protein Interactions
Set type: interacting protein
Association: protein-protein associations from low-throughput or high-throughput protein-protein interaction data
Measurement: association by data aggregation

mature T-cell proliferation 1. This gene was identified by involvement in some t(X;14) translocations associated with mature T-cell proliferations. This region has a complex gene structure, with a common promoter and 5' exon spliced to two different sets of 3' exons that encode two different proteins. This gene represents the upstream 13 kDa protein that is a member of the TCL1 family. This protein may be involved in leukemogenesis. [provided by RefSeq, Mar 2009] (NCBI Entrez Gene Database, 4515)

Genes (5):
AKT1, AKT2, APP, ELAVL1, EWSR1

Link: http://www.ncbi.nlm.nih.gov/gene/4515
